ZNF140
Homo sapiens, Harmonizome dataset JASPAR Predicted Human Transcription Factor Targets 2025

zinc finger protein 140.  (NCBI Entrez Gene Database, 7699)

Link: https://ncbi.nlm.nih.gov/gene/7699
Set type: transcription factor
Association: target gene-transcription factor associations predicted using known transcription factor binding site motifs
Measurement: association by computational motif search

Genes (2500):
CIMAP1A H4C15 IL3RA H2AC11 H3C7 BSG CRLF2 TSPYL2 FOXE3 UCMA HMGCL SLC39A13-AS1 LHFPL3 PPP2R5C S100A13 CYP4F8 ALG1L2 SLC38A1 ISY1-RAB43 FCRLB ANKRD35 HIF3A CD177 BAIAP2L1 LAPTM4B
DDX56 ASB4 CXCL10 E2F4 ENPP5 SAA2 SPDYE8 MPP2 LCN12 SLC6A1 GTF2IRD2B STK24 ANO7 WDR45B SMG7 SUPT20HL2 RBM14-RBM4 DBF4B COLEC12 TRIM17 RPN1 POLR1D ASAH2B SOAT1 GCGR
CORO1B SYNPO KLK1 MSRB2 EIF5AL1 RIMKLA COX7A1 VDAC2 JPH4 DMAP1 TRIM49D2 TRIB3 KRTAP29-1 SIGLEC6 PDE6G TFAP4 KANSL1 FTHL17 MPZ RORA TRIM26 KLK6 LBHD2 LMBR1 MT1M
MACF1 NUDT19 CPTP INTS11 TINAGL1 KANK1 SMOX DMRT3 NPHP3 PAPPA ASMTL LGALS7B TXNDC2 CYP4F11 KHNYN HRNR SEMA3F SCNN1B ARHGEF28 KLHL17 NOC2L CHSY3 LINC02762 ATXN7L2 SFRP2
DEFB4A NME2 ACBD6 HCK MIA LINC02893 MMP12 PEAK3 TMED9 S100A6 LIM2 RAP1A TMEM91 FAM110A LRIG1 CAVIN1 RCAN3 DEFA6 TEAD2 YY2 MCM7 FOXO1 PSMC6 CCM2L SPOCK1
CXCL3 GZMH SLC43A1 PPP2R3B ESPL1 CD200R1 OLFM4 HORMAD2 DNHD1 FRZB IL1RAPL2 FAM228B SF3B6 KANK4 LRRC8C-DT SRSF8 KLKB1 CORO7-PAM16 BPIFB4 SYT3 CLDN19 DERL3 CCR3 LNX2 TOR1B
PACS1 SRF WNT8A SEC13 LRRTM2 LY6G6C ENPP6 MED27 RAET1L MAGED4 CCN6 EIF1B H2BC11 EGFL7 RBMS1 SLC41A3 ZFPM1 PRUNE2 CCDC17 CTRB1 NRP1 TBX4 CADPS2 FST GNAT2
DGCR6L PPAN-P2RY11 CHTOP POU5F2 CCDC112 USP32 SNX6 GALNT5 TYRO3 FLII COX8C CRTC3 TRIM38 NOVA1 MYOM1 DOK7 TEX13C ZIM3 ZNF641 ACTL10 GDNF TTLL8 ARMC3 SLC23A1 DPYS
HADHA OR6A2 NEK6 ADCY8 CPNE1 CFAP73 LYPD8 EXOSC4 SERTAD2 PLCXD1 OR10G2 SYCE3 PDZD2 ALPK3 HACD4 PTPN1 TGOLN2 TPGS1 RAD54L2 ITM2C PAQR6 VIL1 ATP2B4 ARCN1 CNOT4
CYP17A1 CCDC74B OR2AE1 CCL14 ACTA2 TGM7 RAB3C PLA2G3 IL31 ACKR4 ADAMTS19 DMRTB1 VGLL2 TEKT3 PLCH2 CCNI GARIN6 GALNT15 VTCN1 NMBR VTA1 LDB2 TCEAL4 HMBS CADPS
SPINT2 ZSCAN18 GRID1 OCSTAMP PCK2 KIF4B TESK2 TMEM123 SOS1 TYMS TMT1A ZNF395 TCL1B DDA1 CIP2A MRPL48 MEST MSTO1 BARHL2 ZC3H12B ALDOC MKRN2 PRR15 AHDC1 MYO15A
PDE4DIP SPHK1 ANKRD66 ATP8A1 EBPL CYB5R2 DHX34 NBPF4 TRAPPC1 CNTROB PALS1 GPR39 HYPK ARMCX5-GPRASP2 CYSRT1 MGAM MTX1 CTCFL SPAM1 FUT6 MYPOP RPUSD4 SIRAL1 MUSK LRIT1
CDPF1 PGF ZNF547 FXYD6-FXYD2 SULT1C4 TNNI3 APPBP2 CATSPERH UNC80 UTP6 MRPL13 TP53INP2 COG1 PCDH12 PCMTD1 NDFIP2 YY1AP1 FOLR3 CRABP2 TMEM31 SH3PXD2B TFPI2 ARGFX MOCS1 CDH17
MAP3K7CL YWHAB SUMF1 CRYZ SMIM10L2B PLAAT5 PIP4P2 DACH2 LENEP DEFB103A OR10Q1 PRSS23 OGFOD1 PEMT CYP2A7 MYMK CNRIP1 LPIN1 P4HA2 ENO2 B3GNT8 CTSB TMEM116 SLAMF8 SLC25A3
PHF7 ADAMTS18 POTEH POTEM PIGH ATP5PO CASP7 PBOV1 NLRP4 GFRA1 PRORP CFAP43 PNKD MLEC PPL DLGAP4 SEC63 ORM2 RALB MAP1B SNRPA NME1-NME2 NOG ARL15 ZNF574
RDH5 IL17C CHST7 PCDHGA5 ATP5PF GBP4 TRMT112 PRDX5 KRTAP5-4 CEP89 HSPB9 HORMAD1 EBNA1BP2 SEC23A ADPRS CHIT1 ALDH4A1 GRIK5 LRRC39 AP1M2 KCNN1 BRF2 SV2B TMA16 SART3
ETV5 UTS2 PLPP2 ARMH3 HYKK PDS5B MOGAT2 CPED1 YPEL4 CYP46A1 NKX2-6 TTF2 SHISA7 GDPD2 ZNF860 FAAH2 TRAF1 ISG20L2 TCAP ROCK1 CALM3 AZU1 G3BP1 COL24A1 QARS1
PIK3R4 SLC25A23 CFAP97D2 GSG1 TNFRSF13B TMEM9B LIN28A C1QTNF4 ENTPD8 GJD3 ACTG1 SMIM26 GABRP COL5A3 TLL1 ACSBG1 ACOD1 NECTIN2 BUB3 THEM6 SUPT4H1 KIF9 MCM5 AQP11 PHRF1
ZNF347 PRIM2 RREB1 DRAM2 SYMPK IQUB POFUT4 AZIN2 RASD1 SLC38A3 CNOT8 UBE2W MMP28 PRAG1 DCP2 DLL1 KDELR1 USHBP1 LRIG3 DNAAF4 EPHA5 UQCRFS1 VCF1 RAB28 BBLN
COG5 FAM120AOS EPB41 ZNF730 GABBR1 FBXL5 STK4 CSRNP1 TIMM9 DAPP1 ZNF148 NKD2 PYM1 PROC MAP1S PLSCR3 ITPR3 VPS72 CXCR4 SNX33 COL26A1 PAX8 UBE2L5 CD82 LRRC1
LTBP3 HSD17B4 ISOC2 IGFBP1 EIF4A2 SPPL2A AZIN1 EFNB3 CARD11 NANOS3 TMEM69 CMA1 VPS13D GRAPL MSL1 LONP1 RMI2 CNNM1 ZNF569 TPPP2 CLEC4C BBS2 NPC2 SPANXA2 RFX7
EVI5 VCAN CEP170B NOSTRIN SRMS NXT2 SLC26A8 IFNL4 MKLN1 KRTAP4-1 LRIF1 PRDM8 AIF1L ZNF593 ZMAT2 SLC25A2 STK11 AGAP6 PIWIL1 GABRG3 NAA40 SYP MPP3 TM4SF19 PKMYT1
VWA7 CYB5R1 ZNF83 TNFRSF10A FDPS ITPRIPL2 HOMER2 BRIP1 TCN1 TXN2 PPP1R12C NLRP7 TMEM179 CD22 FANCC TFPI SELENBP1 STRA8 SLC16A2 RASSF3 GPR27 HIC1 PTMS ERICH4 HTR1B
FERMT3 CACNG8 ZNF33B PGAP1 PAWR NHSL1 ATP5MC1 TAOK2 RACGAP1 FA2H BCORL1 LRRC4B ENOX1 SERPINB6 CFHR1 ZNF138 RAB43 ZNF556 PIGG ZNF721 CANT1 UGT1A8 GLCE RNASEH2A RARG
ZNF836 COX20 EIF2AK4 KIR2DL3 SPATC1L KYAT1 ALOX12B ZBTB24 LDLR DNAL1 MIMS2 PIK3C3 GPR6 PDIA5 RHOXF1 CDCA4 TATDN1 CATSPERG RIC8A BET1L HOXA13 ADAM2 ASMT MT1A PAFAH1B1
SIX3 UGT2A2 OTOP3 POF1B CCDC42 CRCP ECSCR TMEM158 ITPRIP SP4 RNF31 CCDC28B RHBDL2 ARHGAP42 KCNAB3 PIK3R1 PSMD4 KLF17 DYNC1H1 ZCCHC10 ACTG2 KIAA0319L LEPROT TGIF2LY RPP30
THBS1 AMHR2 TTC7B IFT46 NYX ZMIZ1 RFPL1 PRSS21 EMILIN2 CBY3 CDH6 P3H3 CCZ1B ISLR2 OR52N5 C5AR1 SEC31A CASP8 SERPINI1 PDCD10 EEF1AKMT4-ECE2 UPK1A CRYGB MATN4 INAFM1
CD1D METAP1 RAET1G PDCD6 DNAJC5 MKNK2 ARAP2 SCNN1G NQO2 PCYOX1 GIMAP8 ADGRF5 TUNAR EED TXNDC9 GPHRA FAM237A ASH1L GTF2I PLIN4 AJM1 KXD1 SNTB2 MVB12B MAPRE2
PADI2 PTPRA RPP14 EPHX3 FGFBP1 NUPR1 CBLL2 KRT71 BIRC5 RMND5B JMJD4 CD1E MGAT5 TMEM132E SNX20 HELB PRAMEF17 CNMD TMEM95 ILDR2 MAEL PDE1B ZC4H2 ZBED1 DCD
RIC8B CAMK2N2 PRDX4 GSPT1 SWAP70 TIMMDC1 LAG3 GNG14 RAB35 CCL16 OR9A4 TEX35 MAMLD1 C2CD2L IFNL3 PRKAB2 R3HCC1L TSSC4 CDH8 GEMIN8 PHLDA2 MAP3K8 FAM234A TXNRD1 F2RL3
CFAP95 CD2BP2 PRPS1L1 FCN2 ZMYND11 RYR1 PHF21A PARPBP NUP37 RNF144B LGALS4 SLC12A8 KRT73 DCAF12L2 TACR1 GFRA4 SOX6 GHITM TRIM44 SLC11A1 DNAJC5B PLEKHD1 IL9R MMAB PAPLN
SPMAP1 FAM151B SPATA9 CYBA PPARA SMIM33 ZNF512 NR1H2 DTHD1 TYW3 SLC7A14 PSME2 ASTE1 PTDSS2 ZNF212 CIB4 RNASE7 KDM6B ZNF483 THRA MCEMP1 CD40 DNAJC13 PRSS58 AQP10
CLIC5 OTUD6A GRAMD1A GNG5 RAB40AL SLC25A29 QPRT PRR3 NPIPB9 DSG1 TRAK1 SUPT16H MAGEA2 LCORL KRT1 NDUFA2 NSMAF MCM10 DNAJC25 DNAJC25-GNG10 SCYGR6 NANP MC4R ATP2A2 PPIL1
LVRN LRRC59 NRSN2 SUMO1 KMT5A GOLGA6A SEC14L4 SPATA6L OR10Z1 CRYAB TPCN1 DRC10 MEI4 PAQR7 KALRN GATAD1 ANXA3 TNPO3 FCAMR TMEM154 LOXL1 OR10V1 CCN2 DPRX YTHDF3
RABAC1 RNF26 CHEK2 DCUN1D1 MAFF UTF1 SNF8 OR6N1 NOVA2 PYDC1 UQCRHL KRT25 ECRG4 RNPEP CRIPTO3 ZAP70 MMADHC EXTL3 ATG4C CPO SOX5 ERVW-1 KRT82 IL6ST FKBPL
TOMM40 N4BP1 EFHC1 OR2M7 SAXO2 EFL1 ABHD17A MLST8 ZFP3 HNRNPH1 GOSR1 XRCC1 ZNF341 POTEJ BRINP1 RHOC RALGAPA1 PRH2 TCEAL9 HHLA1 TBCCD1 PLPP1 ACTR3B PHGDH ORM1
NDUFC2-KCTD14 TRIM54 CRACR2A ORMDL2 RPS6KA4 PTCHD1 ADSS1 TOPBP1 MED9 NRXN3 RPL7 PSMC3IP CLEC11A CLCN4 AAMP MLXIPL RNASE13 GJA4 KRT39 ACSBG2 QRSL1 TESK1 HOXA10 HOXA10-HOXA9 GMEB1
MB21D2 IFITM5 RAP1GAP2 SAA2-SAA4 SRPK3 METTL25B RNF222 CLASP1 PCNX3 CCER2 DNAJB8 ALDH6A1 LILRA2 SLC2A7 RHEBL1 PLPPR3 DSPP RPS27 ULBP3 EPCAM NDUFA10 TATDN3 LRRC10B KCNA5 ANO1
TOB1 MROH8 MRPL53 VIPAS39 KRTAP8-1 LDOC1 OSER1 ZBTB25 KRT7 CCDC88B C4B C4A PHACTR1 TTC24 DLST CHCHD4 TMEM43 MXD1 AAMDC H2BC3 PM20D1 SULF2 GCM2 TNRC6C SPO11
TSPAN15 TMEM88 RPS21 RPRD2 OVCA2 SCNN1D KCNJ6 TEX36 OR1S2 OR4B1 SCN7A PCDHAC2 VAMP7 OR2H2 AP5S1 ZBED11 SLC1A1 OAZ1 SMURF1 SLC39A13 MYADM DGKA CERS6 SEPTIN5 NSMCE2
TSGA13 PRKCA ERGIC3 GGA3 TMEM221 PILRA CDKN3 ZNF655 SPDYE11 SPDYE17 SPDYE12 CYP4F22 STK11IP TRIM52 FAAP24 SF3A3 ARV1 ASB8 AK1 NEK10 BTBD8 IL18BP CYP4F12 ZNF813 PEX11B
ZNF790 BASP1 KRTAP10-5 RBPMS EID3 TMEM278 TXNL4B SESN2 KCNA1 FCER2 NUBP2 LRRC8C KRTAP10-8 ZNF541 JAKMIP1 ZNF134 POP7 GNS TBC1D30 TACO1 ADGRF4 ALPP VCAM1 MAGED1 ESAM
STMN4 VCX PPT2 KRT6A MBLAC1 PODN SBDS HMGN2 OOEP GRIN2D KCNQ2 KRT6B GPATCH2L DNALI1 KLK14 TRABD2A MYH16 LGALS9 FGD2 PRAMEF20 RTL8A SNRPD2 PEG10 SGCE CCDC192
DDI1 TRERF1 RNF121 AP2A1 FAM91A1 ANKRD42 NXF3 ZNF112 U2AF1L4 PSENEN TRIB2 KRTAP10-3 ARL14EP BTG1 OR1D2 TRIP4 PCLAF HLA-DOA TOP1 ASCL3 SLC25A19 ZNF358 ALDH1B1 SHOX2 INHA
ACTA1 KRT6C KANTR TPM2 MAGI2 TEX22 GHDC FAM240A ASTN1 INPP5J RFESD ZNF726 CCDC74A TINF2 DAW1 ROBO3 TRIM28 SPAST ST3GAL2 NCOA1 PLPPR4 MARVELD3 CDCP1 AURKC PDE9A
IKZF1 ITGAM MOCS3 GNL3L ZNF253 LHX4 CAMLG SLC35F5 CERCAM ZNF772 MID2 SCARB2 ARSG PRAMEF26 DROSHA TATDN2 AGAP9 SMIM15 CSMD3 ZNF699 LETM2 EPB41L4A CRYGA IRGM FXYD1
OXLD1 CCDC137 DYNLL2 DTNBP1 SOCS5 SLC39A1 NSD2 CDON CEND1 HDAC1 SKAP1 EFCAB14 BSCL2 DDN XRCC5 AURKAIP1 PHACTR4 ZKSCAN2 ZCCHC8 GPC2 STAG3 XAGE1A AOPEP PDCD1 MCU
CBARP CD200 VPS51 LYZL1 RGS9BP SVIP IL22 GLP2R SLIT3 CD4 CTBP2 BEX3 RNF207 UPF1 OR5AP2 LRRC32 MYO1E SFRP1 CCDC122 HDAC2 FGD4 DTX3 NOP53 ART3 SOX2
DNAJC30 BUD23 CDHR1 CFTR PAGE2B ZNF318 PRAMEF15 MKX CFAP276 ODAD1 PIMREG RCE1 BHLHE22 PARD6B PCBP4 OR2T5 HECA ERCC1 TREML2 ATP5ME HPD HEXA DDRGK1 FNDC5 HPGDS
RDH16 CEP170 GPRC5A CXCL2 ZNF280D POMGNT1 IL1RN GPR35 CCKBR ZNF841 ZNF432 CATSPER1 CASP12 ZNF609 GPATCH4 SLC30A2 UTRN SLC8B1 BTNL2 RAB25 MYORG FAM20B CIBAR1 TAS2R3 HOOK2
HS3ST3A1 TAGLN BTBD10 FAM171B APOA2 POC1B-GALNT4 ZNF197 ANAPC1 IFT22 ST20-MTHFS NELFB KLK8 ATP2B1 COPS3 PDXDC1 SFRP5 KSR1 LPCAT2 SCGB1D1 NEDD4 GALNT14 NCKAP1L ZNF346 UIMC1 DACH1
ZNF600 IGSF23 MYCBP2 LMAN1 RNF125 KLHL32 GPR50 ELOF1 R3HDM1 ZRANB3 DTX3L XPC ZNF181 AEBP2 PLCXD2 PRR29 TMF1 TBX5 OR10T2 ZNF771 MRPL20 RXFP4 ZNF502 POTEB3 IGFL1
SLC38A10 OR52K2 CDC73 SUSD1 WFDC9 TJP3 TLCD3B FNDC11 CCNT1 DAAM1 SIGLEC1 NAPSA PMFBP1 PRELP SASH3 ARPC4-TTLL3 BCL3 ZNF703 ANKRD36 NLRP3 SPMIP10 EIF2S3B LGALSL CDH19 TANK
NALF2 SIPA1 GPR25 CACNA1A P2RY8 MAGEB3 TERF2 NUP62 APOC1 CSAG2 ZNF514 C1QL2 MED20 COX6B1 RPP21 NUDT21 AGAP3 RBP7 SUSD5 PFDN5 RPGRIP1L SMIM39 CDC42EP2 TMEM178A ATP6V1B1
ZDHHC12 PARVA TUBA8 TOB2 PHC3 KIR3DL1 GRWD1 HAO2 GDF6 DPPA3 TESPA1 ENC1 OR2C3 WWP1 ABCC3 L3MBTL1 UBE2D1 SDF2L1 RUNDC3A POLR2G CHML ZNF326 MRGPRG LGALS13 CDCA2
SYPL1 BRD3OS EP300 PDPK1 SHCBP1 TMED7-TICAM2 ASGR1 ANKRD44 XAGE5 NUP43 BEST2 TRIL PABPC1L2A SUCLG1 KRT79 OR51G1 FHAD1 ZSWIM4 ALPK2 SIRPD SNAI3 LMO7 TBC1D1 RELT AXL
IQGAP1 RRAGC FGF13 XPO7 NOSIP SPATA19 RPL4 RLIM ZNF678 SYNPR SSX2 MINDY2 KRTAP2-2 STK39 PDE4C PLA2G2D PTRH2 SMIM41 MRPS34 SNX9 SLC7A8 FDFT1 KRT80 MIA3 OCEL1
SLC25A6 LSM12 KCNK10 SIL1 ITPKA PCDHB11 CD79A PLAGL2 SUMO2 ALKBH8 PTPRU FTH1 AOC1 MFSD2A HOXB1 OSBPL6 GNAT1 UBE2U SRRD HPS4 ATCAY ISLR IFNL1 UNC5D PRR30
EVC2 S1PR1 APOC2 CPLX2 PRAMEF33 LRRTM4 SERPINB13 FCGRT ACTRT2 CRTAC1 CSF2RA DGAT2 SPACA5B SSX3 SLC28A1 QSOX1 GNPDA1 CSKMT ZP4 DCAF12L1 BORCS6 STAG2 ZCCHC3 NLRP2B ZNF160
OGFOD2 ITGB4 PABIR2 ITIH3 MYF5 R3HDM4 NOTUM MYLK4 SLC26A11 NDUFV1 ARL10 DUSP16 CEPT1 CENPVL2 LUM SP9 PRR23B IGFBP5 ULK1 SPANXB1 RAP1B SPANXN1 RHBDF1 PIERCE1 SLC36A3
RPL39L ALOX12 MAF LCN6 TSKU VPS8 NPIPA2 DAPK2 WASHC3 PDE6B FREM3 PCDHB10 POM121L12 CREB3L1 LRG1 TECPR1 MLF2 KRT9 NRM VAMP2 SENP8 VAX2 HCAR2 LIN9 MRPS10
CORT PTPRR LANCL2 KCNC2 TAF1B NPFFR2 APCDD1 BHLHE41 PSORS1C1 CFHR2 DYSF RGS19 OPRL1 SEMA4A FCN3 DEFB104B RNASEH1 PRPF40B SOD1 SLC22A14 CNGA2 GALP ISCA2 ZNF554 SCFD2
SPNS1 CALB1 DRC11 CD72 OLFM2 CDK13 MUC16 KIAA1191 C1QBP WDR82 PTPRQ MRPL41 ZNF532 OR2A25 SDCBP2 KCNH7 CEBPZOS LIPK SERBP1 MRGPRE TSPAN18 ADAMTS2 PCDH10 ZNF587 DPYSL4
MAT2B SPATA7 ZNF611 NPY1R MMD2 MRPL4 FGF12 ZNF124 NBEA ZNF616 EPHA1 TAF11L7 ROPN1 EML2 MRPS21 LCN15 CREG1 ENPP1 RTEL1 ORAI3 GPNMB ZC3H3 FBRS CYP26B1 ALG10B
RIBC2 SMC1B FUT2 CAPZB LUZP4 TBX1 SPAG17 TMEM72 NAT16 OPN1MW3 ZNF705D EIF3G MCMDC2 CROCC2 ZC2HC1B ZGLP1 ARPP21 B3GNT5 TMEM243 NLRC4 SCN11A SRGAP2B HROB BEGAIN KCNE4
ACTN4 RBL2 UBE2I TRMT10C GOLGA2 CYTH2 KLHL6 TFDP3 BHLHE40 DRC2 RAPGEF2 GPR119 CLPSL1 INMT IKBKG COG3 CNTN5 LIMK2 ATAT1 NCCRP1 PLK3 MAMDC2 DAO MRPL37 DHRS7B
GPSM2 NSD1 CRAMP1 HPCAL4 DGKH LYZL6 SPON2 COX5A CABP5 SETD6 SPSB3 AKR1B10 MTMR1 RHOXF2B CLEC4D LOC107985101 MYOC RGN PLAU NCDN RAI14 ITGAE F12 SORCS2 STK38
VCX3B GLYCTK SHLD1 HCCS HLA-DMA FNDC7 NOL10 RPL26 SEPTIN4 PRM2 SYTL3 MIX23 KCNJ15 LY6D KHDRBS3 PLGRKT AADACL3 IL22RA2 WDR13 LDHC HSPA8 DCUN1D5 DLX1 PRSS35 MPG
LZTR1 SPATA12 NPEPPS SERPINE1 ZNF687 LZTS1 SLC39A14 TMEM39A POGLUT1 GPX6 SLC35G6 TTLL9 DUSP15 EGFR TYW1 EMP3 RPL3L STT3A NDRG4 TTLL10 LYPLAL1 CRIP2 LRFN3 GNA15 SPRY1
AXDND1 ZNF80 TNFRSF1A PROKR1 NXF2 GBP5 FCHO1 PPP3R1 GET3 ZNF564 MSANTD3-TMEFF1 ZBTB46 FAM162B ENO1 FXYD4 ERLN CCNC PRR15L HTATSF1 IFI35 ARSA MESP2 CXCR5 SCUBE2 ARRDC2
PPP1R42 COPS7A CRYBB2 IFIT3 ZC3H7B MAP4K2 ARL9 KCTD2 TMEM132A KRTAP19-8 GPR151 SELENOM ZC3H6 TCTN3 ZWINT CALML4 UHMK1 ANP32E TGIF2LX GABRQ BRWD1 IL32 ZNF16 GPR62 GIPC3
PSIP1 RUMY4 MSX1 EMC4 STAT5A RBM3 ZNF723 TNFAIP1 IFT20 NPIPA5 RPGRIP1 GPR83 ADHFE1 FOXD3 GPANK1 NDUFB9 ZNF570 SCYGR8 FAM180B SEBOX NGEF TMEM42 ACRBP SLC16A11 RRAS
EIF3F SLC48A1 KRT10 LILRB2 SEC14L6 PPP4C DRG2 L1TD1 TRIB1 PPM1N ALKBH1 SLIRP HAAO EXOC1L ASS1 ZSWIM9 SOCS2 TSPAN32 ZDHHC17 PCDHB16 FATE1 ITGA6 OLFML2A PLBD1 SUCLA2
E2F6 BRWD3 VANGL1 GHRL KCNAB1 UBE2Z TAGLN3 NXPH1 CHAF1A SPATA17 MYL4 RBM8A UTP14A LYPLA2 CRX DMBX1 ZNF93 KLK9 PCYT1B DYNC1I1 GPRASP2 N4BP3 DENND6A HMCES DBX1
HSF5 OR2S2 DEFA5 ADM2 ETV2 OR8G1 SLC4A3 IL7R OR51Q1 ARHGAP20 TLX2 KMT5C ATP6V0A4 EXOC5 PDCD4 SPDYE3 TCEAL1 THADA NHERF4 CCDC160 CTF1 VSTM1 SPSB2 KRTAP19-7 SHISA3
TMEM163 USP25 ZMYM2 MAGEB17 PODNL1 SLC25A48 NREP LTA4H LAMP3 PRR16 NPIPB6 SLC22A6 SCO2 C2CD4B ASCC3 CENPL SMIM29 HPCAL1 CALHM3 ECSIT H2BC12 H2AC12 CA5A UFSP2 CFAP96
ZNF45 AKR1C8 TMSB15C NT5DC4 SLC2A4 CCNDBP1 MAPKAPK3 BPIFB3 NEFL MATN3 NKAP MYDGF DEFB125 TMEM191B GOLGA6L10 ZNF319 LGALS3BP KLHL35 GK ERICH6B CFDP1 CFAP300 RHOBTB3 EXOSC3 LIF
CLPP ZNF22 SNW1 CD163L1 GZMB ZNF225 LCE3D CLIC3 MAPK8IP3 FLT3 SALL3 NLRP12 NPPC CEP164 EEIG1 CALHM4 THY1 CAMK1G SURF6 ARFGAP3 TMEM106C DMAC1 S100A9 RGL2 MUL1
BCS1L MIIP IFITM1 PSPN RSBN1 NPR2 ZNF623 NEURL1 IGFBP6 MEDAG PRICKLE3 BIVM-ERCC5 BIVM POGLUT2 NBPF3 BRAF LNX1 BBS12 RIPOR2 NEBL MMP19 MAIP1 ANXA8L1 ANKRD42-DT SRRM4
OR5W2 GPRIN1 NBPF12 RPRD1A ARRB2 NRGN NCF2 AQP3 DPPA2 SEPTIN6 SMN1 UBE2E1 STMND1 OR10H1 SLC52A1 TP53INP1 UBE2N KANK2 EFEMP2 SGCA NUDT15 SCIMP MYRIP CYP4X1 RP1L1
LURAP1 PALS2 NPY2R ATP6AP2 UNC119B CABYR FCGBP BLID STRADB SUB1 CCDC9 MAPK14 ZNF625 CNKSR1 SPAG11A KIF17 TMEM102 PLEKHB2 ZNF101 COX7C KDM4C AFMID TMED3 ZNF581 ZNF580
PLET1 STAT2 OR4P4 NLRP2 STYXL2 IL1RAPL1 METTL9 GGTLC1 DNAH11 TMEM45A OR7D2 ZNF492 TUBA3D CADM2 TRIM27 EMP2 DIAPH1 MTHFR ATP1B2 OR7G3 SOCS4 SRPRB FOLR2 ZC3H18 SNX16
KRT85 KIF21B SSRP1 CYP4F3 GRPR SPZ1 FMC1-LUC7L2 P2RY14 PLCG1 SHBG NR4A1AS PLAA HS3ST3B1 RNF32 DGUOK TMEM40 OR2T4 ITLN2 MYOD1 MED11 EEF1E1 NEMP2 KCTD4 NHLRC4 WASHC5
RNF2 LY6K CXCR2 MARCHF10 LGALS12 SCD5 CATIP NOP58 REEP4 STC1 SSR1 ZNF791 TPM1 LIN7C TBCA GAGE12B SAMD14 TMBIM1 ASRGL1 CFL2 ARHGAP11A-SCG5 DDTL FBF1 OR5M8 HPSE2
MTF2 PPP1R3G SRRM3 TIMM44 PNN SHH MRPS2 WDR5 TMUB2 ARRDC1 TIPARP TUBGCP5 FAM236A CHLSN HLA-E KPNA3 MPIG6B F8 KANSL3 FER1L5 CHRM3 TSPAN19 LRRIQ1 TNPO2 DMRTC1B
NCAN RUSC1 YLPM1 UMOD SLC8A3 ARSK SFTPD SKIC3 SCRT2 KLHDC7A SPEF2 ACOT2 GMNN PCNX4 PRSS41 CYB5B ZNF843 NUDT12 SMPD1 OAS3 TRIM7 KRTAP10-1 OR6S1 RNF10 GPATCH8
H2BC4 OCRL TLE5 PXK SOD3 POLK NGF TMSB15B PLBD2 PGAM2 SPOCD1 TMSB10 IHH ZNF879 CHST2 PADI3 PDIA6 RASGEF1C COA4 LYRM2 HPS6 DZIP3 FREM2 SEC61G MACIR
GATD3 CALU MAP3K11 CPA4 MAGEA10 KRTAP6-2 DNAI7 CCDC188 PTGES2 P2RX7 CFAP97D1 HNRNPF MBD4 MPP7 SGSH CEP78 CILP RGPD1 CATSPERE SYNE2 NMD3 RAB32 CRYBB3 PIGV CIMIP2A
KAT14 DDIT3 GRM6 SCRN2 BIN2 TTC13 MCMBP SEC23IP MTFR1L BSN PPIE MAJIN OAZ2 SNRPD3 GUCD1 ESR1 PCARE IL17RC HLA-DOB ORMDL1 METTL21A BEX2 SYT12 RPS6KA6 UCP3
SNU13 PRC1 SESN3 RFTN2 EFHD1 STARD13 CAPN11 DDX18 RAB34 COL6A2 CCDC170 ZNF57 ZNF551 F13A1 MYADML2 S100A1 TMCO2 GP6 MARCHF4 MICU3 CYBC1 KRT75 KLHL34 COL23A1 MS4A3
OR8K5 HLA-DQA2 RABL6 BTBD17 DHX37 KPNA6 KLB FAM167B KRTAP10-10 SMAD3 GRIP2 MT3 AKAP7 TM9SF1 HELLS NR0B2 MED26 SLC1A2 HAUS1 ATP5F1A DCTN1 IL2RA SOX10 JSRP1 IFITM3
SLC26A5 TGFBR2 BFAR NPC1 PPP5C ZNF446 ZSCAN5B RNF112 LLGL1 TPM4 FAH INSRR CRYBA2 PPY EFNA1 PCNX1 RIPPLY2 CASP6 RRP8 SETDB1 FRMD4A CYB5R5 TCF7 EXOSC1 ZDHHC16
LITAFD PLXDC1 RETN MPND BCL2L2-PABPN1 TOE1 CNGA3 BMAL1 MBTPS2 ANTKMT DPM3 TNFSF10 ATP6V1E1 RNF19A DNAH12 PLEKHG7 CLEC4A GABRA1 LRP1B NLRP11 GAS1 OPN5 MAP1LC3C ALKBH3 DNPH1
FCRL5 CTNNA2 OR4S2 LILRA5 PTAFR PNRC2 COX4I2 DIS3L2 KCNJ10 ENTREP3 ZIC5 ZNHIT1 ZNF548 LIG4 PIGBOS1 ABHD13 BEX4 STX3 ZNF354A SPATA31C1 KIRREL2 ZPBP2 MRPS35 CIMIP7 CD274
FTMT ACSL4 FKBP1A TMC8 SPRR2F OR56A1 ZNFX1 CBX7 DDX19A NDRG2 MSL3 INTS2 ODAM SPAG16 PCDHA2 NUAK1 CWH43 EPDR1 KRTAP4-2 G3BP2 TMEM263 TOPAZ1 DENND3 HMGA2 PJA1
IRAK4 PUS7L IRF5 ZNF75D ZNF449 APOA1 SYT9 CCNY H2AB2 B3GALT4 OR2F2 MBOAT4 RSL24D1 TCEAL2 AMMECR1 GNG5B SMIM24 SYPL2 VMAC PROS1 SPATA3 NPIPB5 DUSP12 UBP1 GTSF1L
SNX22 RBBP8 KLF8 GIMAP7 ELSPBP1 ELOVL4 PPP1R15A PBX1 NEIL2 ATF6 BABAM2 GORASP2 NARS1 ATP6V0B SNCG SV2C PPP1R1B MINDY1 FAM217A OR10J4 LRRC10 GKN1 CARD16 CDC25B CENPB
PGLYRP2 DHDDS MTA3 KCNG3 LIFR CCDC90B SACK1G MCOLN1 GPX4 ADGRD1 NPAS1 TNFAIP6 CLTA COIL STEAP1 DDX47 RNF139 PNLIPRP3 DNAJA3 ASXL3 HSBP1 SV2A HOXB2 VPS4A FAR2
SLC25A27 HOXB8 CYP39A1 MYBBP1A ABHD16B TSR2 TBX22 PPM1H ZSCAN5C YTHDC1 C1QTNF9 GALNT8 GLYATL1B OSBP2 PHF20 ZKSCAN7 NPSR1 FICD MYT1 AP3S2 KAT5 UTP18 TMEM39B OR4M1 TTLL13
AHSA1 IRF9 MAPK8IP1 MCM9 EIF3L EFTUD2 KCTD1 DENR RIPOR1 EZHIP CYB561D1 MSH6 CCL11 TNP1 ALOX15 FAM199X CNNM4 RNASE4 ZSCAN25 OR1L1 ESS2 MRC2 MFGE8 BCAM LMNA
